Organism: Homo sapiens
Source: ChEA3 tissue library, heart
Content: genes co-expressed with the factor in samples of this tissue

Co-expressed genes (300):
HNRNPA1P55, SETP22, AC020983.5, RPL12P42, RP11-778J16.2, RP11-203F10.6, RPS27AP1, RPL26P19, RPL7P44, RP11-529G21.3, OR4A1P, OR2BH1P, AC017078.1, VDAC1P11, RP11-734J24.1, RP11-777J24.1, OR4A7P, AC009506.2, RP11-420O16.2, MTND6P2, HMGB1P44, CBX3P1, RPSAP55, RP11-134K13.2, METTL15P3,
RP11-751L19.1, DNAJC8P1, RP11-465N4.2, VPS35P1, GS1-257G1.1, CXADRP2, RPS3AP40, GS1-44D20.1, LL0XNC01-39B3.1, RP11-558O12.1, APOOP5, MOS, NPM1P2, CHTF8P1, SETP4, RPS17P1, TNP2, ARB2BP, RP11-25H11.1, SERBP1P1, RP5-1053E7.3, RPS3AP4, HNRNPA1P63, KB-1247B1.1, UPF3AP1,
GOLGA6L2, YWHAZP5, RP11-84H6.1, FUCA1P1, ZNF705G, RP11-132G19.3, RPL12P2, TMEM225, RPL17P44, RP11-206F17.2, RP11-305B6.1, RPL9P7, RP11-3D23.1, RP11-447H19.3, DYNC1I2P1, RPL3P9, OR7E109P, MRPS33P4, THAP12P3, AP000281.1, HNRNPA1P42, RP11-754I20.3, RP11-700P18.1, SNRPEP6, RP11-36C20.1,
AC104297.1, AC083873.4, RP11-92K2.2, EIF4BP8, RPL21P120, NOL8P1, RP11-480D4.4, RP11-340I6.6, TAS2R9, AC078899.1, MTND2P26, ST13P19, ARF4P1, RP11-136F16.2, RP4-775C13.1, AC083862.6, NPM1P48, AK4P4, AKIRIN1P2, RP11-85G20.1, OR10A2, HSPD1P10, AC002310.17, RP11-183G22.1, RPL17P43,
ZNF355P, RPL15P20, KIF4B, OR56B2, ZBTB8OSP1, RPL3P10, NHP2P2, RPL5P3, AC125238.2, RPL29P22, ATP5PBP6, AC092610.12, RPS3AP32, IL6STP1, RP11-18M17.1, PRB1, RP11-90H3.1, WDR82P1, AC016894.1, ST13P18, RP11-307L3.2, PRB4, RPL17P33, CYCSP45, USP17L3,
RPS26P47, CAP1P2, HNRNPA3P10, RP11-111F16.2, CTC-278L1.1, SUMO2P1, POM121L14P, RP11-126O22.5, HNRNPA1P1, FRG1FP, RP11-57B24.1, FOSL1P1, CTD-2090I13.3, RPS23P8, MTCO2P15, C1GALT1P2, RP11-114F3.2, KCTD9P5, GLRX3P2, SPATA31D3, MTND5P25, PPIAP11, RPL23AP95, RPS3AP5, RPSAP45,
NPM1P5, RP1-169K13.3, R3HDM2P1, HNRNPA1P64, NUTF2P5, PPIAP6, RP11-701I24.1, RP11-367G18.2, RP11-478C1.8, SUMO2P3, RPL5P9, AC073109.2, MTCO3P42, CTA-85E5.6, AMD1P2, TACSTD2, ZNF962P, HNRNPA1P10, MTND1P36, MTATP6P15, DDX55P1, RBMX2P1, TNFSF18, AC093850.1, SPATA31D4,
RP1-232L22__B.1, NPM1P21, RP11-819M15.1, RP11-777B9.1, RP11-548K12.10, RP11-106E7.1, L34079.2, PSMC1P2, BNIP3P4, ATP1B3P1, BCAP31P1, H4C12, AC108868.3, RP11-802O23.4, RPL21P28, AC007790.4, HSPD1P16, CYLC2, BLZF2P, HNRNPA1P67, RPL7P27, RP11-613H2.2, FNTAP1, HAUS6P3, RPL9P32,
RP5-933K21.2, RP11-19G24.1, AC103564.6, HHIP, HSP90B3P, RP11-170N16.2, AP000357.4, CACYBPP2, OR52N5, RPL7P18, RP5-882O7.4, HNRNPA1P21, SUMO2P7, RP11-241J12.3, AC018463.5, YBX1P4, OPRPN, GAPDHP73, EEF1GP2, MTND4P23, HNRNPA1P25, XPOTP1, MTCYBP32, RP11-318A15.7, DPRXP1,
MUC15, RP11-512F24.1, RPSAP76, RPS17P13, KRT18P58, RP11-1134I14.2, YWHAEP5, POTEJ, RP11-488L18.1, CFAP126, CTC-448F2.3, RP4-591B8.2, KCNMB3P1, RP4-814D15.2, MTCYBP3, MTCO1P24, KRT18P48, RP11-1109M24.14, HNRNPA3P11, RP11-778D9.4, RP11-411G7.2, SSX2, BMX, HNRNPA1P51, RP11-367J7.4,
BTF3P13, RPL5P32, API5P1, TCP1P1, RP4-592A1.2, RPL29P11, MYL6P5, AC015688.3, RPL23AP78, RP11-671E7.1, ZBTB8OSP2, RP11-720N19.1, MAPRE1P1, RP11-521F1.1, TSPY7P, MC2R, POTEB, GAPDHP59, RPL19P14, PRAMEF1, XRCC6P5, EIF3LP2, PPIAP15, ALG1L10P, RPL23AP83,
KRT18P38, RP11-525G12.1, RPL12P44, BOD1L2, HNRNPA1P50, HSPA8P16, AC098826.4, RP11-548K12.1, RP11-38C17.1, OR52B6, RP11-179H18.5, CTD-2192J16.15, NPM1P38, CYP11B1, RP11-715J22.1, RP11-173A8.2, RPEP1, SPATA2P1, TNPO1P3, CASKP1, RP11-47G4.1, RPL7AP6, RP11-546B8.5, EXOSC3P1, FNTAP2

Transcription factor: ESX1 (ESX homeobox 1)
